Fetal Development-L2-Pancreas-Lymphatic Endothelial Cells
Homo sapiens, Enrichr library Azimuth 2023

Set type: marker genes of a cell type
Resource: https://azimuth.hubmapconsortium.org/

Genes (9):
CTSS CXCL2 FOXC2 NNMT PTGS2 SELE SELENOM STAB2 UBD
